# GUUUUGC

Organism: Gallus gallus
Source: miEAA, miRBase Seed family mature

microRNAs (2):
- gga-miR-19a-5p
- gga-miR-19b-5p
